Organism: Homo sapiens
Source: miEAA, miRTarBase mature

microRNAs (16):
hsa-let-7b-5p hsa-miR-3121-5p hsa-miR-3199 hsa-miR-320a-3p hsa-miR-324-3p hsa-miR-365a-5p hsa-miR-365b-5p hsa-miR-3672 hsa-miR-4722-3p hsa-miR-520a-5p hsa-miR-525-5p hsa-miR-573 hsa-miR-6727-3p hsa-miR-6747-3p hsa-miR-6864-3p hsa-miR-8052

microRNA set: ARHGAP26
